microRNA: mmu-miR-296-5p
Species: Mus musculus
Database: DIANA-TarBase v9

Targets supported by Microarrays (13):
- Slco2b1 (solute carrier organic anion transporter family, member 2b1)
- Rdx (radixin)
- Btg4 (BTG anti-proliferation factor 4)
- Kir3dl1 (killer cell immunoglobulin-like receptor, three domains, long cytoplasmic tail, 1)
- Ftmt (ferritin mitochondrial)
- Hs2st1 (heparan sulfate 2-O-sulfotransferase 1)
- Gpr12 (G-protein coupled receptor 12)
- Asph (aspartate-beta-hydroxylase)
- Rpl3 (ribosomal protein L3)
- Slc25a23 (solute carrier family 25 (mitochondrial carrier; phosphate carrier), member 23)
- Tmed9 (transmembrane p24 trafficking protein 9)
- Dnajb8 (DnaJ heat shock protein family (Hsp40) member B8)
- Slc22a27 (solute carrier family 22, member 27)

Targets supported by qCLASH (143):
- 2310061I04Rik (RIKEN cDNA 2310061I04 gene)
- 2510039O18Rik (RIKEN cDNA 2510039O18 gene)
- Abcg4 (ATP binding cassette subfamily G member 4)
- Abl2 (ABL proto-oncogene 2, non-receptor tyrosine kinase)
- Alg10 (ALG10 alpha-1,2-glucosyltransferase)
- Alyref (Aly/REF export factor)
- Ankrd33b (ankyrin repeat domain 33B)
- Ankrd60 (ankyrin repeat domain 60)
- Ap5z1 (adaptor-related protein complex 5, zeta 1 subunit)
- Arf5 (ARF GTPase 5)
- Arfgef1 (ARF guanine nucleotide exchange factor 1)
- Arid3a (AT-rich interaction domain 3A)
- Arl6ip5 (ADP-ribosylation factor-like 6 interacting protein 5)
- Atf6b (activating transcription factor 6 beta)
- Atl3 (atlastin GTPase 3)
- Atp1a1 (ATPase, Na+/K+ transporting, alpha 1 polypeptide)
- Bax (BCL2-associated X protein)
- Bbof1 (basal body orientation factor 1)
- Bcl2l11 (BCL2 like 11)
- Bmp2k (BMP2 inducible kinase)
- Btg2 (BTG anti-proliferation factor 2)
- C4b (complement C4B)
- Cbfa2t3 (CBFA2/RUNX1 translocation partner 3)
- Ccnj (cyclin J)
- Cds2 (CDP-diacylglycerol synthase 2)
- Chd2 (chromodomain helicase DNA binding protein 2)
- Ciao1 (cytosolic iron-sulfur protein assembly 1)
- Clec2i (C-type lectin domain family 2, member i)
- Clic1 (chloride intracellular channel 1)
- Clic4 (chloride intracellular channel 4)
- Cog8 (component of oligomeric golgi complex 8)
- Cr1l (complement C3b/C4b receptor 1 like)
- Cxcl1 (C-X-C motif chemokine ligand 1)
- Dcaf5 (DDB1 and CUL4 associated factor 5)
- Ddb1 (damage specific DNA binding protein 1)
- Ddi2 (DNA-damage inducible protein 2)
- Ddit4 (DNA-damage-inducible transcript 4)
- Ddx6 (DEAD-box helicase 6)
- Dhrs4 (dehydrogenase/reductase 4)
- Dhx9 (DExH-box helicase 9)
- Dock8 (dedicator of cytokinesis 8)
- E2f1 (E2F transcription factor 1)
- Eef2 (eukaryotic translation elongation factor 2)
- Efr3a (EFR3 homolog A)
- Egr1 (early growth response 1)
- Eif2s3x (eukaryotic translation initiation factor 2, subunit 3, structural gene X-linked)
- Eif4a1 (eukaryotic translation initiation factor 4A1)
- Eif4a2 (eukaryotic translation initiation factor 4A2)
- Epc1 (enhancer of polycomb homolog 1)
- Erh (ERH mRNA splicing and mitosis factor)
- Erlin2 (ER lipid raft associated 2)
- Fam120a (family with sequence similarity 120, member A)
- Fam167b (family with sequence similarity 167, member B)
- Fbxo45 (F-box protein 45)
- Fbxw11 (F-box and WD-40 domain protein 11)
- Fus (fused in sarcoma)
- Get3 (guided entry of tail-anchored proteins factor 3, ATPase)
- Gigyf1 (GRB10 interacting GYF protein 1)
- Gm27029
- Gm28043 (predicted gene, 28043)
- Gm50387
- Grk1 (G protein-coupled receptor kinase 1)
- Gtf2a1 (general transcription factor II A, 1)
- Gtpbp2 (GTP binding protein 2)
- H1f0 (H1.0 linker histone)
- Hnrnpa2b1 (heterogeneous nuclear ribonucleoprotein A2/B1)
- Hnrnpu (heterogeneous nuclear ribonucleoprotein U)
- Hnrnpul2 (heterogeneous nuclear ribonucleoprotein U-like 2)
- Hspa9 (heat shock protein family A (Hsp70) member 9)
- Hspd1 (heat shock protein 1 (chaperonin))
- Htt (huntingtin)
- Ing4 (inhibitor of growth family, member 4)
- Ipo7 (importin 7)
- Jph2 (junctophilin 2)
- Jund (jun D proto-oncogene, AP-1 transcription factor subunit)
- Kdm4a (lysine (K)-specific demethylase 4A)
- Kdm5a (lysine demethylase 5A)
- Klf5 (Kruppel-like transcription factor 5)
- Klhl6 (kelch-like 6)
- Kmt2d (lysine (K)-specific methyltransferase 2D)
- Kpnb1 (karyopherin subunit beta 1)
- Lman2 (lectin, mannose-binding 2)
- Lmbr1l (limb region 1 like)
- Lmnb1 (lamin B1)
- Lrrc41 (leucine rich repeat containing 41)
- Lsm14b (LSM family member 14B)
- Map4k1 (mitogen-activated protein kinase kinase kinase kinase 1)
- Mcl1 (myeloid cell leukemia sequence 1)
- Mfsd12 (major facilitator superfamily domain containing 12)
- Mmp13 (matrix metallopeptidase 13)
- mt-Nd6 (NADH dehydrogenase 6, mitochondrial)
- Mtmr9 (myotubularin related protein 9)
- Notch3 (notch 3)
- Nsd1 (nuclear receptor-binding SET-domain protein 1)
- Nucleolin (nucleolin multifunctional protein)
- Pax5 (paired box 5)
- Pbx1 (pre B cell leukemia homeobox 1)
- Pcbp1 (poly(rC) binding protein 1)
- Picalm (phosphatidylinositol binding clathrin assembly protein)
- Pim1 (Pim1, proto-oncogene, serine/threonine kinase)
- Plxna3 (plexin A3)
- Pou2af1 (POU domain, class 2, associating factor 1)
- Pou2f1 (POU domain, class 2, transcription factor 1)
- Prmt1 (protein arginine N-methyltransferase 1)
- Prpf19 (pre-mRNA processing factor 19)
- Psip1 (PC4 and SFRS1 interacting protein 1)
- Purb (purine rich element binding protein B)
- Rad23b (RAD23 homolog B, nucleotide excision repair protein)
- Rbm15b (RNA binding motif protein 15B)
- Rcc2 (regulator of chromosome condensation 2)
- Rnf167 (ring finger protein 167)
- Rpl22 (ribosomal protein L22)
- Rpl30 (ribosomal protein L30)
- Rps16 (ribosomal protein S16)
- Rtn3 (reticulon 3)
- Rybp (RING1 and YY1 binding protein)
- Sall2 (spalt like transcription factor 2)
- Seh1l (SEH1-like (S. cerevisiae)
- Sez6l (seizure related 6 homolog like)
- Slc12a6 (solute carrier family 12, member 6)
- Slc16a6 (solute carrier family 16 (monocarboxylic acid transporters), member 6)
- Snrnp70 (small nuclear ribonucleoprotein 70 (U1))
- Snx5 (sorting nexin 5)
- Srsf5 (serine and arginine-rich splicing factor 5)
- Stip1 (stress-induced phosphoprotein 1)
- Swi5 (SWI5 recombination repair homolog (yeast))
- Syngr1 (synaptogyrin 1)
- Taf15 (TATA-box binding protein associated factor 15)
- Tkt (transketolase)
- Tmem38b (transmembrane protein 38B)
- Tomm20 (translocase of outer mitochondrial membrane 20)
- Topors (topoisomerase I binding, arginine/serine-rich)
- Txnip (thioredoxin interacting protein)
- Ubald2 (UBA-like domain containing 2)
- Ube2g2 (ubiquitin-conjugating enzyme E2G 2)
- Ube4b (ubiquitination factor E4B)
- Vsx1 (visual system homeobox 1)
- Wac (WW domain containing adaptor with coiled-coil)
- Wdr26 (WD repeat domain 26)
- Xpo4 (exportin 4)
- Zfp36 (zinc finger protein 36)
- Zfp408 (zinc finger protein 408)
- Zfp654 (zinc finger protein 654)
